Organism: Homo sapiens
Source: ChEA3, Enrichr query co-occurrence library
Content: the 300 genes that most often appear with the factor in gene lists submitted for enrichment analysis

Co-occurring genes (299):
EGR1, ZNF441, CXCL10, CDKN1A, ZNF844, GDF15, ZNF433, DLEC1, ZNF563, GADD45B, ATF3, TXNIP, NCOA3, BHLHE40, IFIT3, SERPINB8, PCDHB16, FOS, AURKB, VSIG2, CADPS2, FANCA, COLEC11, RGS2, DDIT4,
JUN, ARHGAP42, HOOK2, SGK1, SMIM29, LRIG1, HBEGF, MAFF, ARRDC3, CHAC1, PXDN, HMOX1, DUSP12, ZNF440, EFNA2, GADD45A, PRKCSH, ZNF763, PTP4A3, PPP1R15A, TP53INP1, IFIH1, PDK4, SESN2, ASNS,
IRF7, ZNF823, ZNF682, BTG2, CCN2, ZNF91, KLF4, SLC16A6, ABCB1, ZNF799, PLPPR3, JUNB, HHAT, SLC16A14, ID3, FKBP5, CPA4, STC2, ADAMTS1, THBS1, HECA, ADM, NUPR1, DDIT3, CELSR1,
CCL5, FOSB, DPYSL2, PDPK1, MXD1, MLF2, SYTL2, ARRDC4, DDX60, AKAP12, OSER1, H2BC11, IFIT2, MAFB, SOCS2, DUSP6, CD83, IQGAP2, COL5A2, GEM, GNPDA1, ANGPTL4, ID1, ID2, DDR2,
HOOK1, MELTF, HERC5, PHLDA1, ZNF44, TUFT1, IFI44, NFKBIZ, NPPC, CENPE, RORA, RHOB, ENC1, ZNF788P, SLC40A1, SLC7A11, GBP2, FGFR1, TNFAIP3, TRPM2, CEMIP2, IFIT1, MRTFA, SLC7A5, CSRNP1,
SLFN5, DUSP5, LCOR, EGR2, TOX4, MYC, GATD3, ZNF439, FAT4, CCN1, ABCA1, GPX3, CLU, IFI44L, GPNMB, SLC2A3, XAF1, STAT1, EPHX1, HYAL1, CYP1B1, TINAGL1, ANXA3, MRPS7, CXCL8,
IFI6, ZNF443, SLC25A21, CA2, NEURL1, SLC22A5, PIGU, PLK2, VEGFA, SLC3A2, LPAR1, FZD9, PKN1, HMGB2, ICAM1, MKNK2, COL1A1, EDNRB, TRIB1, C3, ZNF625, CHD6, NR4A2, TRIB3, IRS2,
ARID5B, ZNF100, ZNF43, KNL1, CXXC1, SPHK1, ZNF571, SLC16A9, CITED2, PGF, NABP1, PRNP, CHEK2, BIRC3, KLF6, ZNF329, SERPINI1, DUSP4, CSTB, EPSTI1, ZNF382, ZNF493, LIFR, NR4A1, PTGS2,
CCNE2, CDK6, SAMD9L, NRP1, CYRIA, RSAD2, KLHL24, RTP4, SLC8A1, BAMBI, NREP, ZNF136, AHNAK, DUSP10, GATM, SLC27A2, H2BC21, AASS, KIF23, CSRP2, CMPK2, EDN1, RASGRP3, LGALSL, ZNF700,
BCL2L11, OASL, IRAK2, ZFP30, DNAJB1, TUBB2A, AKR1C3, OAS1, ISG20, CFLAR, GASK1B, CTSS, CPAMD8, ZFP36, TSC22D3, CFD, LUM, IL7R, SDC2, NOL3, FEM1C, NFIB, POLR1G, LGALS12, NFIL3,
TNFRSF12A, IER3, HMGCS1, ZNF709, NGFR, AFF3, POLR1B, TNFSF10, MAN1C1, SLIT2, CCND2, MRPS12, IFITM3, MYB, LGALS3BP, GCH1, PMAIP1, FOSL1, ZNF528, SGK3, PGAP3, AMIGO2, LONP1, SEC14L2, ZNF347,
ZNF404, SERPINE1, FN1, AURKA, VCAN, IL6ST, ENPP2, ZNF253, ZNF93, HSPA4L, APOLD1, ZNF235, IGFBP3, KCTD11, H4C8, BCL6, COLEC12, ZNF627, CREBRF, ZNF878, LY96, CEBPB, RIGI, EPS8

Transcription factor: ZNF442 (zinc finger protein 442)
